# CHEMBL207824

Organism: Homo sapiens
Source: DSigDB
Evidence: ChEMBL activity

Targets (1):
- ADORA1 (adenosine A1 receptor)
